GO term: pronephric nephron tubule epithelial cell differentiation
Species: Danio rerio
Database: Gene Ontology annotations
Description: The process in which relatively unspecialized cells acquire specialized structural and/or functional features that characterize the cells of the pronephric nephron tubule as it progresses from its formation to the mature state.
Identifier: GO:0035778
Parent terms: is a nephron tubule epithelial cell differentiation; part of pronephric nephron tubule development
Aspect: biological process
Evidence codes: IGI genetic interaction; IMP mutant phenotype

Genes annotated directly (6):
- prkci (protein kinase C, iota): acts upstream of or within, IGI with ZFIN:ZDB-MRPHLNO-060118-3, ZFIN:ZDB-MRPHLNO-070511-1 PMID:25446529
- irx3b (iroquois homeobox 3b): acts upstream of or within, IMP PMID:23160512
- etv5a (ETS variant transcription factor 5a): acts upstream of or within, IGI with ZFIN:ZDB-MRPHLNO-100617-9, ZFIN:ZDB-MRPHLNO-100621-4 PMID:26827902; IMP PMID:26827902
- etv4 (ETS variant transcription factor 4): acts upstream of or within, IGI with ZFIN:ZDB-MRPHLNO-100617-9, ZFIN:ZDB-MRPHLNO-100621-4 PMID:26827902; IMP PMID:26827902
- tfap2a (transcription factor AP-2 alpha): acts upstream of or within, IMP PMID:31160420
- osr1 (odd-skipped related transcription factor 1): involved in, IMP PMID:18787069
